Disease: Glucagonoma
Species: Rattus norvegicus
Database: Rat Genome Database disease ontology annotations
Description: An almost always malignant GLUCAGON-secreting tumor derived from the PANCREATIC ALPHA CELLS. It is characterized by a distinctive migratory ERYTHEMA; WEIGHT LOSS; STOMATITIS; GLOSSITIS; DIABETES MELLITUS; hypoaminoacidemia; and normochromic normocytic ANEMIA.
Identifier: DOID:9007821
Synonyms: alpha-Cell Adenoma; alpha Cell Tumor; Glucagonomas; Glucagonoma Syndrome
Parent terms: is a pancreatic endocrine carcinoma
Evidence codes: ISO sequence orthology

Genes annotated directly (4):
- Btc (betacellulin): ISO PMID:10724350
- Men1 (menin 1): ISO from CTD PMID:17961653; ISO PMID:20138042
- Slc2a2 (solute carrier family 2 member 2): ISO PMID:12114701; ISO PMID:8421107
- Sstr4 (somatostatin receptor 4): ISO PMID:8132773
